WP2059 Alzheimers Disease
Homo sapiens, miEAA, miRWalk Pathways mature

microRNAs (136):
hsa-let-7d-5p hsa-miR-320b hsa-miR-122-5p hsa-miR-10b-5p hsa-miR-34a-5p hsa-miR-16-5p hsa-miR-125b-5p hsa-miR-26a-5p hsa-miR-331-3p hsa-miR-338-5p hsa-miR-330-5p hsa-miR-483-5p hsa-miR-29b-3p hsa-miR-21-5p hsa-miR-106b-5p hsa-miR-503-5p hsa-miR-500a-5p hsa-miR-612 hsa-miR-485-5p hsa-miR-320c hsa-miR-562 hsa-miR-7-5p hsa-miR-199a-3p hsa-let-7f-5p hsa-miR-328-3p
hsa-miR-28-5p hsa-miR-375-3p hsa-miR-153-3p hsa-miR-298 hsa-miR-342-5p hsa-miR-545-3p hsa-miR-93-5p hsa-miR-96-5p hsa-miR-605-5p hsa-miR-138-5p hsa-miR-125a-5p hsa-miR-615-3p hsa-miR-155-5p hsa-miR-15b-5p hsa-miR-423-5p hsa-miR-32-5p hsa-miR-148a-3p hsa-miR-1226-3p hsa-miR-183-5p hsa-miR-193b-3p hsa-let-7b-5p hsa-miR-766-3p hsa-miR-877-3p hsa-miR-146a-5p hsa-miR-423-3p
hsa-miR-149-5p hsa-miR-15a-5p hsa-miR-644a hsa-let-7e-5p hsa-miR-130a-3p hsa-miR-145-5p hsa-miR-148b-3p hsa-miR-93-3p hsa-miR-106a-5p hsa-miR-10a-5p hsa-let-7c-5p hsa-let-7a-5p hsa-miR-380-5p hsa-miR-520c-3p hsa-miR-1-3p hsa-miR-204-5p hsa-miR-935 hsa-miR-215-5p hsa-miR-25-3p hsa-miR-324-3p hsa-miR-23b-3p hsa-miR-222-3p hsa-miR-98-5p hsa-miR-221-3p hsa-miR-501-5p
hsa-miR-30d-5p hsa-miR-107 hsa-miR-29c-3p hsa-miR-196a-5p hsa-miR-19b-1-5p hsa-miR-29b-2-5p hsa-miR-192-5p hsa-miR-1260b hsa-miR-504-5p hsa-miR-17-3p hsa-miR-3620-3p hsa-miR-20a-5p hsa-miR-124-3p hsa-miR-769-5p hsa-miR-335-5p hsa-miR-17-5p hsa-miR-320a-3p hsa-miR-106b-3p hsa-miR-484 hsa-miR-26b-5p hsa-miR-196b-5p hsa-miR-340-5p hsa-miR-92b-3p hsa-miR-532-3p hsa-miR-671-5p
hsa-miR-100-5p hsa-miR-101-3p hsa-miR-203a-3p hsa-miR-191-5p hsa-miR-92a-3p hsa-miR-29a-3p hsa-miR-296-3p hsa-miR-27a-3p hsa-miR-24-3p hsa-miR-30c-5p hsa-miR-34c-5p hsa-miR-339-5p hsa-miR-424-5p hsa-miR-454-3p hsa-miR-19b-3p hsa-miR-425-5p hsa-miR-31-5p hsa-miR-197-3p hsa-miR-19a-3p hsa-miR-214-3p hsa-miR-9-5p hsa-miR-598-3p hsa-miR-608 hsa-miR-27b-3p hsa-miR-30a-5p
hsa-miR-361-5p hsa-miR-1285-3p hsa-miR-133a-3p hsa-miR-132-3p hsa-miR-769-3p hsa-miR-142-3p hsa-miR-205-5p hsa-miR-150-5p hsa-miR-324-5p hsa-miR-1229-3p hsa-miR-128-3p
